Mouse Motor Cortex-subclass-Layer 5 Glutamatergic Neuron, Intratelencephalon-Projecting
Mus musculus, Enrichr library Azimuth 2023

Set type: marker genes of a cell type
Resource: https://azimuth.hubmapconsortium.org/

Genes (9):
- Gpc6 (glypican 6)
- Galntl6 (UDP-N-acetyl-alpha-D-galactosamine:polypeptide N-acetylgalactosaminyltransferase-like 6)
- Ptprd (protein tyrosine phosphatase receptor type D)
- Ncam2 (neural cell adhesion molecule 2)
- Cdh12 (cadherin 12)
- Hs3st4 (heparan sulfate (glucosamine) 3-O-sulfotransferase 4)
- Unc5d (unc-5 netrin receptor D)
- Hs6st3 (heparan sulfate 6-O-sulfotransferase 3)
- Tenm4 (teneurin transmembrane protein 4)
